Cell type: Pericytes, Muscle
Species: Mus musculus
Database: singleCellBase
Papers: Temporal Dynamics and Heterogeneity of Cell Populations during Skeletal Muscle Regeneration
Tissue: Muscle

Markers, PMID 32248062 (2):
- Rgs5 (regulator of G-protein signaling 5)
- Notch3 (notch 3)
